Organism: Rattus norvegicus
Source: Rat Genome Database disease ontology annotations
Evidence codes: ISO sequence orthology; ISS sequence or structural similarity

Genes annotated directly (1):
- Matr3 (matrin 3): ISO from CTD; ISO from OMIM; ISO from ClinVar PMID:17576681; 1 more

Disease: amyotrophic lateral sclerosis type 21
An amyotrophic lateral sclerosis that has material basis in mutation in the MATR3 gene on chromosome 5.
Identifier: DOID:0060212
Synonyms: ALS21; AMYOTROPHIC LATERAL SCLEROSIS 21; amyotropic lateral sclerosis 21; distal myopathy 2; distal myopathy with vocal cord and pharyngeal signs; Distal Myopathy with Vocal Cord Weakness
Parent terms: is a distal myopathy; is a amyotrophic lateral sclerosis; is a laryngeal disease; is a Pharyngeal Diseases
